Organism: Homo sapiens
Source: Probes & Drugs

Targets (10):
- GRIN1 (glutamate ionotropic receptor NMDA type subunit 1): biochemical pActivity 8.0; cellular pActivity 7.13
- PPO1: biochemical pActivity 4.83
- GRIA2 (glutamate ionotropic receptor AMPA type subunit 2): cellular pActivity 5.26
- PPO4: biochemical pActivity 4.83
- GRIA3 (glutamate ionotropic receptor AMPA type subunit 3): blocker; cellular pActivity 6.64
- GRIA1 (glutamate ionotropic receptor AMPA type subunit 1): cellular pActivity 5.26
- PPO2: biochemical pActivity 4.83
- GRIN2A (glutamate ionotropic receptor NMDA type subunit 2A): biochemical pActivity 8.0; cellular pActivity 7.13
- PPO3: biochemical pActivity 4.83
- GRIA4 (glutamate ionotropic receptor AMPA type subunit 4): blocker; cellular pActivity 6.37

Compound: argiotoxin
